Organism: Xenopus tropicalis
Source: Alliance of Genome Resources disease annotations
Evidence codes: IEA electronic annotation

Associated genes (1):
- serpinb4 (serpin peptidase inhibitor, clade B (ovalbumin), member 4): implicated via orthology, IEA based on SERPINB7 (Hsa)

Disease: Nagashima-type palmoplantar keratosis
A nonepidermolytic palmoplantar keratoderma characterized by mild, well-demarcated, diffuse erythematous hyperkeratosis that is nonprogressive after the second decade of life which extends onto the dorsal surfaces of the palms and feet and the Achilles tendon area, with a high frequency of hyperhidrosis on the palms and soles and without flexion contractures or constricting bands that has material basis in homozygous or compound heterozygous mutation in the SERPINB7 gene on chromosome 18q21.33.
Identifier: DOID:0070555
Synonyms: NPPK; palmoplantar keratoderma Nagashima type; PPKN; SERPINB7-RELATED CONDITION; SERPINB7-RELATED DISORDERS
Parent terms: is a nonepidermolytic palmoplantar keratoderma; is a autosomal recessive disease; is a Diffuse Palmoplantar Keratoderma
